# curcumin

Organism: Homo sapiens
Source: Harmonizome dataset GeneRIF Biological Term Annotations
Set type: biological term
Association: gene-biological term associations from literature-supported statements describing functions of genes
Measurement: association by literature curation

A beta-diketone that is methane in which two of the hydrogens are substituted by feruloyl groups. A natural dyestuff found in the root of Curcuma longa. (Chemical Entities of Biological Interest Ontology, CHEBI_3962)

Genes (90):
PRKCA, NOTCH1, CDKN1A, MAPK14, ICAM1, MIR7-3, AHR, RELA, MMP9, NFKB1, HDAC8, VEGFA, SREBF1, NAMPT, MIR200B, SOCS3, DNAJB4, TCF7L2, STAT3, CXCL8, CCND1, EGF, ITGB4, AKT1, VCAM1,
ITGA6, LOX, CDC42, APP, NFE2L2, EGR1, SNCA, EGFR, IFNA1, GSK3B, MIR7-1, MTOR, PTGS2, CYP24A1, PTEN, ARNT, IGF1, SP4, CCL2, MIR21, PRKAA1, SP1, JAK2, MAPT, IVL,
ABCG2, RAD51, DUSP10, NAT1, ZBTB7A, MST1R, SOCS1, IL6, CXCR4, APAF1, HDAC1, PRKCB, BAX, SRC, WT1, CAMP, HMOX1, CXCL2, CDA, CFTR, TXNRD1, ELK1, PTPN1, MMP2, MAPK8,
VDAC1, SP3, IGF1R, TP53, AKR1B1, DDIT3, MIR200A, MIR7-2, APOE, PRKCD, PLAU, NAT2, CTTN, CXCL1, NOD2
